RNA endonuclease activity
Xenopus tropicalis, Gene Ontology annotations

Catalysis of the cleavage of ester linkages within ribonucleic acid by creating internal breaks.

Identifier: GO:0004521
Synonyms: endoribonuclease activity
Parent terms: is a endonuclease activity; is a RNA nuclease activity
Child terms with annotated genes: ribonuclease MRP activity (1); tRNA-intron lyase activity (2); RNA endonuclease activity producing 5'-phosphomonoesters, hydrolytic mechanism (66); ribonuclease T2 activity (1)
Aspect: molecular function
Evidence codes: IBA biological aspect of ancestor; IEA electronic annotation; ISS sequence or structural similarity

Genes annotated directly (4):
- drosha (drosha ribonuclease type III): enables, IEA
- endoul (endonuclease, poly(U) specific like): enables, IEA; ISS; IBA
- lactb2 (lactamase beta 2): enables, ISS
- piwil2 (piwi-like RNA-mediated gene silencing 2): enables, ISS

Genes annotated directly: enables, IEA; IBA (8):
- cpsf3 (cleavage and polyadenylation specific factor 3)
- endou (endonuclease, poly(U) specific)
- endoul2 (endonuclease, poly(U) specific like 2)
- ern1 (endoplasmic reticulum to nucleus signaling 1)
- ern2 (endoplasmic reticulum to nucleus signaling 2)
- nob1 (NIN1 (RPN12) binding protein 1 homolog)
- rnasek (ribonuclease K)
- snd1 (staphylococcal nuclease and tudor domain containing protein 1)

Genes annotated directly: enables, IBA (15):
tsnax, ago4, rcl1, zc3h12b, ints11, endog, khnyn, zc3h12a, exog, piwil4, piwil3, zc3h12c, rnaset2, ago2, ago3

Further genes annotated to more specific terms (66):
- cuta (cutA divalent cation tolerance homolog)
- dbr1 (debranching RNA lariats 1)
- dicer1 (dicer 1, ribonuclease III)
- elac1 (elaC ribonuclease Z 1)
- elac2 (elaC ribonuclease Z 2)
- endov (endonuclease V)
- fen1 (flap structure-specific endonuclease 1)
- LOC100493932 (ribonuclease H1-like)
- LOC100494190 (uncharacterized protein K02A2.6-like)
- LOC100494601 (uncharacterized protein K02A2.6-like)
- LOC101731022 (lamina-associated polypeptide 2)
- LOC101733107 (uncharacterized LOC101733107)
- LOC101733980 (uncharacterized protein K02A2.6)
- LOC101734301 (flap endonuclease 1)
- LOC101734517 (uncharacterized LOC101734517)
- LOC101735039 (endogenous retrovirus group K member 6 Pol protein)
- LOC105945812 (uncharacterized protein K02A2.6-like)
- LOC105946248 (uncharacterized protein K02A2.6-like)
- LOC105946367 (retrovirus-related Pol polyprotein from transposon 412)
- LOC105947003 (uncharacterized LOC105947003)
- LOC105947537 (uncharacterized protein K02A2.6-like)
- LOC105947558 (protein NYNRIN-like)
- LOC105947845 (retrovirus-related Pol polyprotein from transposon opus)
- LOC105947938 (uncharacterized protein K02A2.6)
- LOC105948087 (uncharacterized LOC105948087)
- LOC108644818 (transposon Tf2-1 polyprotein)
- LOC108645137 (uncharacterized protein K02A2.6-like)
- LOC108645679 (uncharacterized protein K02A2.6-like)
- LOC108647387 (transposon Ty3-I Gag-Pol polyprotein)
- LOC108647426 (uncharacterized LOC108647426)
- LOC108647431 (uncharacterized protein K02A2.6-like)
- LOC108648175 (uncharacterized LOC108648175)
- LOC108648300 (uncharacterized protein K02A2.6-like)
- LOC116406519 (uncharacterized LOC116406519)
- LOC116406653 (uncharacterized LOC116406653)
- LOC116406901 (uncharacterized LOC116406901)
- LOC116407638 (uncharacterized LOC116407638)
- LOC116407661 (uncharacterized LOC116407661)
- LOC116407696 (uncharacterized LOC116407696)
- LOC116408039 (uncharacterized protein K02A2.6-like)
- LOC116408824 (uncharacterized LOC116408824)
- LOC116410219 (uncharacterized LOC116410219)
- LOC116410834 (uncharacterized LOC116410834)
- LOC116410983 (uncharacterized LOC116410983)
- LOC116411595 (uncharacterized LOC116411595)
- LOC116411644 (uncharacterized LOC116411644)
- LOC116411676 (uncharacterized LOC116411676)
- LOC116411687 (uncharacterized LOC116411687)
- LOC116411722 (uncharacterized protein K02A2.6-like)
- LOC116412005 (uncharacterized LOC116412005)
- LOC116412356 (uncharacterized protein K02A2.6-like)
- mrpl44 (mitochondrial ribosomal protein L44)
- nudt16 (nudix hydrolase 16)
- peg10 (transposon Tf2-1 polyprotein)
- pld6 (phospholipase D family member 6)
- prorp (protein only RNase P catalytic subunit)
- rnaseh1 (ribonuclease H1)
- rnaseh1.2 (ribonuclease H1 gene 2)
- rnaseh2a (ribonuclease H2 subunit A)
- rpp14 (ribonuclease P/MRP 14kDa subunit)
- rpp21 (ribonuclease P/MRP 21kDa subunit)
- rpp38 (ribonuclease P/MRP 38kDa subunit)
- rpp40 (ribonuclease P/MRP 40kDa subunit)
- rtl1 (transposon Tf2-1 polyprotein)
- tsen2 (tRNA splicing endonuclease subunit 2)
- tsen34 (tRNA splicing endonuclease subunit 34)
